# mammary gland bud formation (GO:0060615)

Organism: Mus musculus
Source: miEAA, GO Annotations indirect mature

microRNAs (10):
mmu-miR-338-3p, mmu-miR-17-5p, mmu-miR-758-3p, mmu-miR-1943-5p, mmu-miR-882, mmu-miR-31-5p, mmu-miR-185-5p, mmu-miR-3473a, mmu-miR-20a-5p, mmu-miR-494-3p
